# themis

Organism: Homo sapiens
Source: Harmonizome dataset GeneRIF Biological Term Annotations
Set type: biological term
Association: gene-biological term associations from literature-supported statements describing functions of genes
Measurement: association by literature curation

thymocyte selection associated. This gene encodes a protein that plays a regulatory role in both positive and negative T-cell selection during late thymocyte development. The protein functions through T-cell antigen receptor signaling, and is necessary for proper lineage commitment and maturation of T-cells. Alternative splicing results in multiple transcript variants. [provided by RefSeq, Sep 2009] (NCBI Entrez Gene Database, 387357)

Genes (2):
- GRB2 (growth factor receptor bound protein 2)
- THEMIS (thymocyte selection associated)
